Organism: Candida parapsilosis CDC317
Source: Gene Ontology annotations
Aspect: molecular function
Evidence codes: IEA electronic annotation

Genes annotated directly (1):
- FAA4: enables, IEA

GO term: palmitoyl-CoA ligase activity
Catalysis of the reaction: ATP + palmitic acid + CoA = AMP + diphosphate + palmitoyl-CoA.
Identifier: GO:0090433
Synonyms: palmitoyl-CoA synthetase activity
Parent terms: is a long-chain fatty acid-CoA ligase activity
